4-alpha-glucanotransferase activity
Schizosaccharomyces pombe, Gene Ontology annotations

Catalysis of the transfer of a segment of a (1->4)-alpha-D-glucan to a new 4-position in an acceptor, which may be glucose or (1->4)-alpha-D-glucan.

Identifier: GO:0004134
Parent terms: is a hexosyltransferase activity
Aspect: molecular function
Evidence codes: IEA electronic annotation; ISS sequence or structural similarity

Genes annotated directly (3):
- aah3 (GPI-anchored glycosyl hydrolase family 13 protein): enables, IEA; ISS
- aah2 (alpha-amylase 2): enables, IEA; ISS
- aah1 (GPI-anchored glycosyl hydrolase family 13 protein): enables, IEA; ISS
